gap junction channel activity (GO:0005243)
Caenorhabditis elegans, WormEnrichr library GO Molecular Function AutoRIF Predicted zscore

Set type: genes predicted for the term from their co-expression with genes already linked to it

Genes (200):
aat-5, abts-3, acy-2, aex-3, aexr-3, amt-3, arcp-1, atln-2, avr-15, bug-1, C03H5.6, C26D10.6, C46H11.10, cab-1, cah-6, cal-4, camt-1, ccb-1, cdka-1, cest-19, cfi-1, cha-1, ckr-2, clh-2, clip-1,
cpna-5, cpx-2, daf-37, daf-5, dgk-1, dgk-3, dgk-5, DH11.5, dkf-2, dmsr-1, dmsr-8, dop-1, dop-2, dop-5, dyn-1, eat-4, egl-10, egl-2, egl-21, egl-8, exp-2, F10E7.9, F19C6.3, F20D6.8, F21D12.3,
F28E10.1, F32B5.7, F54C9.7, F54G2.1, fbxa-24, flp-1, flp-18, fmil-1, frm-3, frm-8, frpr-5, gar-1, gar-2, gbb-1, gbb-2, gcy-28, glb-24, glb-25, glc-3, glt-4, gnrr-4, gpa-3, gpa-7, gpcp-1, grk-2,
H01G02.3, H10E21.5, hda-4, hif-1, ida-1, ilcr-1, inx-1, jip-1, jnk-1, K05F1.6, kcc-2, kcnl-1, kcnl-2, kin-1, kin-2, klp-4, klu-1, klu-2, kvs-3, lec-3, lev-10, lgc-39, lgc-50, lgc-56, lim-9,
lin-14, lite-1, M03C11.1, madd-4, marc-5, mfsd-6, mgl-2, mgl-3, mpz-1, nanp-1, nca-2, ncs-2, ncx-4, nep-11, nep-21, nep-26, nhr-1, nhr-157, nhr-6, nlp-13, nlp-14, nlp-8, npr-10, npr-2, nrsn-1,
nrx-1, nssp-70, pde-1, pde-3, pde-4, pdf-1, pdfr-1, pef-1, pghm-1, pitp-1, pkc-1, plc-1, pll-1, prhg-1, ptl-1, qui-1, rab-3, rbf-1, rgs-6, rimb-1, rpy-1, saeg-1, sbt-1, scd-2, seb-3,
shl-1, sipa-1, slo-1, slo-2, snt-1, snt-4, sol-1, srsy-2, sul-2, syd-1, T07F12.4, T12A7.2, T28D6.5, tag-180, tax-6, tbc-8, tom-1, tpa-1, trk-1, trp-1, trp-2, twk-17, twk-2, twk-7, tyra-3,
ubc-17, unc-1, unc-10, unc-103, unc-104, unc-13, unc-14, unc-16, unc-17, unc-18, unc-2, unc-31, unc-36, unc-41, unc-43, unc-58, unc-7, unc-77, unc-79, unc-80, unc-9, W05H12.1, xbx-5, Y54G2A.26, ZC581.9
